Transcription factor: SMAD1 (SMAD family member 1)
Species: Homo sapiens
Database: ChEA3 tissue library, heart
Content: genes co-expressed with the factor in samples of this tissue

Co-expressed genes (300):
OBI1, TCTN2, EIF4ENIF1, LRRC8B, CSNK1G1, DCP1A, IFT38, RNF32, PARG, LRRC37BP1, ALG10, ZNF718, NFATC3, NBPF1, WDR89, MRPS31P5, ZNF286B, ZNF778, PARGP1, NOL10, RP11-1277A3.2, TPTE2P2, HSPA14, FAR2, KIF27,
USP3, TAOK1, ZNF518A, CASP8AP2, POLR1HASP, ZFAT, ZNF154, SUZ12P1, CDYL2, ASS1P10, PRIM2, CTD-2116N17.1, ZC3H10, AC156455.2, SHISAL2A, GTF2IP7, RP1-283E3.4, MTERF1, RCAN3, HLA-L, RAB40A, VSTM2A, ERVK3-1, DNAAF4, BMS1,
DONSON, EXO5, RP5-1099D15.1, HMGN2P46, C14orf93, RCL1, ZC3H12B, GRM3, ANKEF1, MYB, CCDC148, BMS1P2, SYT16, BPHL, SUGT1, ATP6V0D2, ZNF322, SLC35F4, HSD3BP5, BMS1P4, BPIFB1, IFT70B, ZKSCAN7, FAM91A1, ZNF267,
DET1, SLC71A3P, ST7, CYP4F11, BRI3BP, RP11-646I6.3, RP11-345P4.6, WRN, IQCH, ZNF550, SMG1P6, LINC00680, RP1-274L7.4, VDAC1P8, RP11-23J9.7, ZNF512, AC092835.2, FUT4, ROCK1, RP11-815J4.6, ZBTB35, BMS1P17, INSL6, PRR4, TAC4,
KCNJ13, ATP6AP1L, C1QTNF3-AMACR, RP11-1280N14.3, NKAPP1, ELOA, PDPK2P, ZNF337, SLX4, STRIP1, AC006116.20, ZNF701, CDC14A, KLRA1P, HAUS5, PRPF18, ZCCHC18, SCN1A, XX-CR54.1, YTHDF3, JRK, RP11-27I1.4, UBXN8, OR7E13P, RP11-303G3.6,
CHRNA5, SLC25A51, STPG4, MED6, IQANK1, LRRC74BNL, DYNAP, CEP164P1, ZNF23, DGCR5, RP11-113D6.10, SNX18P3, AC002429.5, FAM135B, RBM4B, CCDC200, CTTNBP2NL, SAPCD1, PDPR, ANKRD20A3P, LASP1NB, GHRL, PIGBOS1, RP11-834C11.7, ZNF137P,
MRPS31P4, GOLGA8H, ARHGEF38, RAD52, SCAMP1, RP11-12A20.7, TLCD4-RWDD3, HAPSTR1, RPL13AP6, ANKRD20A2P, CREB1, SPINK13, SAXO2, RP11-507M3.1, TIRAP, KIZ, SLC16A6, RP11-763B22.7, SLC12A5, ZNF19, PDXDC2P, AMY1A, RP11-611O2.3, HNRNPA1L2, RP11-407P15.1,
FLVCR2, RIOX1, GLUD1P3, NBPF3, RPL23AP18, CC2D2B, RP11-497H16.7, SLC24A4, RP11-322E11.6, RPL23AP53, PA2G4P4, ACTG1P10, SUGT1P1, EAF1, RP11-295P9.13, RP11-177B4.1, KRTAP5-11, ULK4P2, RPL13P6, CDR1, ANKRD20A5P, BMS1P7, TPTE2P6, FAM231D, ARMCX4,
SENP8, SPDYE5, RP11-453E17.3, OAZ3, ALG1L2, SLC30A5, AP4B1, AMZ1, ZNRF2P2, LRRC37A17P, SUGT1P3, AC007040.11, TRAF3IP3, PAX9, CCDC150P1, PTPRVP, RP11-330M2.4, SMURF2P1, PCBP2, FXYD2, C20orf204, VPS11, RPSAP41, TTC5, EIF4BP6,
SERHL2, OR7E126P, RP11-353N4.5, RP11-206L10.8, LINC00674, LRTM3, AC027682.1, GFOD3P, ZRANB1, TRIM17, FAM186A, LIAT1, RHEX, ADAM20, PDXDC1, AL365273.1, PCGF3, SPINK7, RP11-551L14.8, EFCAB3, TAS2R12P, ACKR5, CFAP47, GJA9, RRN3P3,
CHMP1B2P, KIF28P, MKRN3, RPS4XP16, AC108938.5, RP11-368J21.3, RP11-553K23.2, UBE2Q2P2, TMED6, RP11-848P1.9, ATP2C2, ACMSD, UHRF2P1, CLUHP3, DISC1, RP11-456N14.6, RP11-795F19.5, ZNF839P1, ZNF225, CD99P1, ENPP7P4, ALPP, KHDRBS2, SHQ1, SDHAP1,
ULK4P3, STX17, ANOS2P, OR2C3, ABCB1, RP11-77K12.5, INHCAP, RP11-613H2.1, AC093642.5, RP11-123K3.4, HSD3B1, ATP13A4, AC004381.8, RP11-495P10.10, DFFBP1, GNRHR, CCDC197, ZNF57, RP11-467J12.4, RBFA, P2RX7, GS1-114I9.3, RRN3P2, LINC00431, NUDT3
